Organism: Homo sapiens
Source: Harmonizome dataset DisGeNET Gene-Disease Associations
Set type: disease
Association: gene-disease associations curated from genetic association studies
Measurement: genetic association by data aggregation from genome-wide association and other genetic association studies

Genes (22):
GFAP, MTOR, GH1, CXCL12, TH, PIK3CB, MAP2K7, PDE4A, NF1, APRT, CD38, PIK3CD, MFAP1, TSC2, PIK3CA, CCL5, PROM1, PIK3CG, OLIG2, IFNG, TMEM94, TSC1

Gene list: Optic Nerve Glioma
Link: https://www.disgenet.org/browser/0/1/0/C0346326
